Factor: Q9W1N1
Species: Drosophila melanogaster
Database: GTRD 18.06
Method: at least one ChIP-seq meta-cluster of the factor in the promoter, -1000 to +100 bp from the transcription start site

Bound genes (2345):
14-3-3epsilon, Abd-B, Abl, Abp1, Acat2, Acbp3, ACC, AcCoAS, ACOX1, Acox3, acs, Acsl, Acsx1R, Acsx2, Act42A, Actbeta, Actn, Actn3, ACXD, Acyp, Acyp2, Adar, Adgf-A, Adgf-A2, Aduk,
Afg3l2, AGO1, Agpat1, Agpat3, Agpat4, agt, Ahcy, AIMP1, Ak6, Akr1B, Akt, alc, Ald1, Aldh-III, Alg11, Alg3, Alh, alien, Alp12, alph, alpha-Man-Ia, alpha-Man-Ib, alphaTub84B, alt, AMPdeam,
Amph, Amt, ana, ana1, ana2, ana3, Ank2, Ankle2, Anp, Ant2, AnxB11, AP-2alpha, AP-2sigma, Apc, aPKC, Apl, Appl, Aprt, Aps, apt, Arc1, Arf1, Arfrp1, Argk1, Argk2,
Argp, ari-1, Arms, Arp1, Arp3, Arpc4, arr, Art4, Arts, Asator, Asciz, asf1, ASPP, AspRS, asrij, asRNA:CR11538, asRNA:CR42254, asRNA:CR42871, asRNA:CR43426, asRNA:CR43465, asRNA:CR43609, asRNA:CR43933, asRNA:CR43964, asRNA:CR44116, asRNA:CR44169,
asRNA:CR44843, asRNA:CR44987, asRNA:CR44996, asRNA:CR45175, asRNA:CR45281, asRNA:CR45479, asRNA:CR45663, asRNA:CR45682, asRNA:CR45714, asRNA:CR45806, asRNA:CR45822, asRNA:CR45865, asRNA:CR45895, asRNA:CR46005, asRNA:CR46082, asRNA:CR46262, AstC, Asx, Atg18a, Atg8a, atms, Atox1, Atpalpha, ATPsynC, ATPsynCF6,
ATPsyndelta, ATPsynF, ATPsynG, ATPsynO, aus, aux, Axn, Axud1, B4, baf, bai, Baldspot, ball, bam, Bap60, bark, barr, bbc, bbx, bcd, BEAF-32, beat-Ia, beat-IIIc, bel, Best2,
Bet3, beta4GalNAcTA, beta4GalNAcTB, betaCOP, BI-1, BicC, BicD, Bicra, bip1, blot, blw, Bmcp, BNIP3, bnl, BOD1, Boot, BORCS7, botv, Brca2, Bre1, bru3, bs, bsf, BTBD9, BthD,
bug, bun, bves, bwa, Bx, Bx42, bys, c(3)G, c11.1, c12.1, c12.2, Ca-alpha1D, Caf1-105, Caf1-180, CAHbeta, cana, CanB, Cap-G, caps, CASK, Cbl, Ccdc114, Ccdc85, CCT2, CCT4,
CCT5, Cdc14, Cdep, Cdk12, cdm, Ced-12, Cep135, Cerk, cert, Cftr, cg, CG10011, CG10026, CG10038, CG10055, CG10098, CG10171, CG10177, CG10232, CG10254, CG10274, CG10283, CG10332, CG10433, CG10462,
CG10494, CG10512, CG10527, CG10543, CG10600, CG10602, CG10660, CG1074, CG10809, CG10914, CG10916, CG1092, CG10936, CG10939, CG10947, CG10959, CG10962, CG10973, CG11030, CG1105, CG11050, CG11109, CG11127, CG11141, CG11170,
CG11200, CG11263, CG11333, CG11334, CG11356, CG11414, CG11426, CG11444, CG11523, CG11583, CG11586, CG11597, CG11601, CG11608, CG11617, CG11638, CG11714, CG11723, CG11756, CG11777, CG11815, CG11839, CG11857, CG11882, CG11885,
CG11961, CG11964, CG11983, CG12054, CG12065, CG12075, CG12096, CG12112, CG12128, CG12134, CG12159, CG12171, CG12236, CG12237, CG1239, CG12395, CG12520, CG12531, CG12576, CG12617, CG12702, CG1271, CG12713, CG1275, CG12848,
CG12849, CG12935, CG12974, CG12986, CG12991, CG13085, CG13086, CG1309, CG13096, CG1316, CG13170, CG13248, CG13284, CG13293, CG13300, CG13312, CG13326, CG13339, CG13365, CG13380, CG13430, CG13445, CG13484, CG13501, CG13531,
CG1354, CG13566, CG1360, CG13609, CG13616, CG13623, CG13689, CG13692, CG13707, CG1371, CG13751, CG13760, CG13806, CG13893, CG13896, CG13912, CG13917, CG13949, CG13970, CG14043, CG14135, CG14186, CG14196, CG14207, CG14275,
CG14321, CG14339, CG14401, CG14406, CG14414, CG14435, CG14440, CG14441, CG14478, CG14535, CG14545, CG14635, CG14650, CG1468, CG14695, CG14757, CG14762, CG14764, CG14795, CG14810, CG1486, CG14860, CG14877, CG14893, CG14903,
CG1492, CG14965, CG14966, CG14968, CG14971, CG14990, CG15011, CG15012, CG15024, CG15025, CG15027, CG15042, CG15047, CG15093, CG15117, CG15120, CG15160, CG15213, CG1523, CG15237, CG15279, CG15306, CG15312, CG15390, CG15414,
CG1542, CG15435, CG1544, CG15445, CG15465, CG15517, CG15536, CG15544, CG15611, CG15628, CG15715, CG15742, CG15747, CG1575, CG15824, CG15877, CG15891, CG15892, CG1598, CG1607, CG1640, CG1647, CG1648, CG1662, CG16717,
CG1677, CG16888, CG16903, CG16972, CG1703, CG17065, CG17202, CG17328, CG1738, CG17544, CG17597, CG17625, CG17646, CG17648, CG17650, CG17681, CG17712, CG17746, CG17803, CG17841, CG17855, CG17977, CG18048, CG18081, CG1812,
CG18190, CG18213, CG18259, CG18343, CG18508, CG18528, CG18659, CG18661, CG18747, CG1896, CG1902, CG1927, CG1943, CG1951, CG1965, CG1998, CG2003, CG2006, CG2017, CG2059, CG2082, CG2162, CG2211, CG2225, CG2246,
CG2247, CG2310, CG2321, CG2519, CG2691, CG2698, CG2765, CG2811, CG2852, CG2889, CG2906, CG2909, CG2921, CG2924, CG2993, CG30010, CG30015, CG30016, CG30020, CG30022, CG30076, CG3009, CG30103, CG30105, CG3021,
CG30289, CG30291, CG30338, CG30379, CG3038, CG30380, CG30392, CG30394, CG3040, CG30427, CG30428, CG30467, CG30472, CG3085, CG31021, CG31036, CG3104, CG31041, CG31075, CG31076, CG31098, CG31224, CG31229, CG31279, CG31365,
CG31368, CG31457, CG31516, CG31523, CG31612, CG31626, CG31637, CG31650, CG31710, CG31743, CG31776, CG31798, CG31810, CG31821, CG31875, CG31886, CG31928, CG31957, CG31999, CG32024, CG32061, CG32107, CG32195, CG32196, CG32249,
CG32267, CG32276, CG32301, CG32409, CG32428, CG32440, CG32447, CG32457, CG32473, CG32486, CG32500, CG32547, CG32573, CG32647, CG32679, CG32700, CG32767, CG32795, CG32801, CG32812, CG32814, CG32856, CG32982, CG33062, CG33095,
CG33096, CG33111, CG33155, CG33169, CG33170, CG33177, CG33228, CG33229, CG33270, CG33272, CG33281, CG33282, CG33298, CG33307, CG3335, CG3337, CG33465, CG3356, CG3358, CG33626, CG33635, CG33644, CG33645, CG3368, CG33770,
CG33775, CG33791, CG33958, CG33995, CG34005, CG34007, CG34015, CG34025, CG34033, CG34039, CG34054, CG3407, CG34133, CG34140, CG34228, CG34244, CG34250, CG34253, CG34284, CG34299, CG34308, CG34345, CG34355, CG34357, CG3437,
CG34457, CG34459, CG3548, CG3552, CG3556, CG3587, CG3603, CG3609, CG3626, CG3631, CG3638, CG3662, CG3698, CG3703, CG3726, CG3735, CG3748, CG3760, CG3808, CG3815, CG3857, CG3862, CG3894, CG3902, CG3918,
CG4022, CG40498, CG4174, CG4199, CG42260, CG42268, CG42324, CG42340, CG42353, CG4238, CG42404, CG42445, CG42512, CG42559, CG42560, CG42637, CG42680, CG4269, CG42700, CG42711, CG42714, CG42747, CG42788, CG42806, CG42810,
CG42813, CG42832, CG42833, CG4293, CG4294, CG43062, CG43072, CG43083, CG43106, CG4313, CG43163, CG43229, CG43293, CG43316, CG4360, CG4364, CG43658, CG43737, CG43799, CG43844, CG43954, CG44000, CG44001, CG44002, CG44286,
CG44303, CG44774, CG4502, CG45060, CG45061, CG45075, CG45084, CG45085, CG45086, CG45154, CG4592, CG4598, CG4612, CG46311, CG4678, CG4679, CG4806, CG4839, CG4860, CG4896, CG4927, CG4949, CG4970, CG5001, CG5021,
CG5056, CG5087, CG5098, CG5112, CG5149, CG5180, CG5245, CG5250, CG5273, CG5292, CG5339, CG5346, CG5439, CG5500, CG5592, CG5641, CG5646, CG5653, CG5674, CG5757, CG5758, CG5767, CG5787, CG5805, CG5819,
CG5823, CG5877, CG5885, CG5886, CG5913, CG5916, CG5921, CG5946, CG5973, CG5986, CG5989, CG6023, CG6040, CG6051, CG6073, CG6094, CG6153, CG6195, CG6254, CG6271, CG6277, CG6282, CG6329, CG6345, CG6421,
CG6426, CG6429, CG6465, CG6470, CG6479, CG6550, CG6583, CG6602, CG6621, CG6650, CG6659, CG6664, CG6685, CG6693, CG6707, CG6788, CG6885, CG6923, CG6928, CG6962, CG6966, CG6983, CG7071, CG7120, CG7156,
CG7166, CG7168, CG7215, CG7227, CG7367, CG7369, CG7370, CG7386, CG7394, CG7430, CG7460, CG7509, CG7546, CG7565, CG7582, CG7639, CG7655, CG7656, CG7692, CG7707, CG7728, CG7755, CG7785, CG7824, CG7878,
CG7888, CG7906, CG7920, CG7987, CG8001, CG8010, CG8026, CG8031, CG8128, CG8149, CG8173, CG8176, CG8188, CG8197, CG8243, CG8249, CG8298, CG8306, CG8326, CG8366, CG8399, CG8478, CG8500, CG8520, CG8531,
CG8635, CG8675, CG8728, CG8788, CG8814, CG8834, CG8837, CG8839, CG8861, CG8927, CG9003, CG9018, CG9030, CG9044, CG9068, CG9107, CG9154, CG9171, CG9175, CG9240, CG9304, CG9328, CG9331, CG9344, CG9380,
CG9393, CG9399, CG9515, CG9555, CG9588, CG9590, CG9592, CG9626, CG9628, CG9727, CG9752, CG9775, CG9784, CG9902, CG9920, CG9986, CG9988, Chchd2, Chchd3, Chd3, CheB42c, CheB93a, CheB93b, Chi, chic,
chif, Chmp1, chn, Chro, Cht2, cib, cic, cindr, Cip4, Ciz1, CkIalpha, CkIIalpha-i3, ckn, Cks30A, Clamp, Claspin, Clic, CLIP-190, Cln3, Clp, cmb, cmet, cnc, cni, CNMa,
cno, Cnx99A, comm3, comt, Coq2, Coq7, CoRest, Corin, coro, cos, COX5A, COX5B, Cp110, cpo, Cpr47Ee, Cpr62Ba, Cpr67Fb, Cpsf100, Cpsf160, Cpsf6, cpx, CR18217, CR33222, CR33319, CR43142,
CR43158, CrebB, Creld, crm, crok, crp, Crtc, CSN6, CSN7, Csp, CstF64, csw, CtBP, Ctl2, Ctr1B, ctrip, Cul1, Cul5, CycT, Cyfip, Cyp1, Cyp12b2, Cyp301a1, cyp33, Cyp40,
Cyp6a16, Cyp6a17, Cyp6a20, Cyp6a22, Cyp6a9, Cyp9c1, cype, cyst, Cyt-b5, D19A, D19B, DAAM, Dab, dachs, dap, daw, Daxx, Dbct, dco, Dcps, DCTN3-p24, DCTN5-p25, Dd, DEF8, Dg,
dgo, Dgp-1, dgt1, dgt3, Dhc36C, Dhdds, DhpD, Dhps, Dhx15, dia, Diap1, Diap2, Dic1, Diedel, DIP2, Dis3, dj-1beta, dlg1, Dlg5, Dlic, dmpd, dmrt93B, dmt, dnc, dnt,
dob, dock, dod, dome, Dp1, DPCoAC, Dph2, Dph4, Dpm3, dpr1, dpr18, dpr2, dpr20, Drat, dre4, Drice, drk, drl, Droj2, Dronc, drongo, Drsl5, Dsp1, dtr, Duba,
DUBAI, dup, Dus1, dve, dx, Dyb, Dys, E(bx), E(Pc), E(spl)m3-HLH, e(y)3, Eaf, Eaf6, eag, ebi, ec, ecd, edl, EDTP, eEF1alpha1, eEF1beta, eEF1gamma, eEF5, eff, Egfr,
Eglp1, Eglp4, Eh, Ehbp1, eIF1A, eIF2Bepsilon, eIF2beta, eIF3a, eIF3d1, eIF3f1, eIF3l, eIF4A, eIF4E1, eIF4E6, eIF4G2, eIF4H1, eIF6, Eip75B, EloB, EloC, Elp2, Elp5, Elp6, emb, EMC1,
EMC7, ena, EndoB, endos, Eo, Eogt, Epg5, Ero1L, ERR, esn, Esyt2, Ets96B, Ets97D, eve, Evi5, Exn, exu, ey, fal, Fam92, Fancd2, Fancm, Fas1, fax, FBgn0015393,
FBgn0026370, FBgn0029082, FBgn0030170, FBgn0033465, FBgn0035416, FBgn0035707, FBgn0035987, FBgn0036998, FBgn0037010, FBgn0037636, FBgn0038421, FBgn0039177, FBgn0050497, FBgn0052226, FBgn0082953, FBgn0086047, FBgn0259700, FBgn0259704, FBgn0259705, FBgn0261014, FBgn0263039, FBgn0264751, FBgn0265434, FBgn0266526, FBgn0285962,
Fdx2, FeCH, feo, Fer3, Fib, Fign, fiz, Fkbp12, Fkbp14, Fkbp39, Fkbp59, fl(2)d, fliI, for, fra, FRG1, frj, Frl, frtz, fry, fs(1)h, fs(1)M3, fs(1)N, ftz-f1, fu,
Fuca, FucTA, FucTB, fus, fy, fzy, g, G9a, galectin, galla-1, Galphai, Galphaq, GATAd, gbb, Gclc, Gclm, GCS1, GCS2alpha, Gdap2, Gdh, Gdi, gdl, Ge-1, Gem3, geminin,
Gfat2, gfzf, Gga, Ggamma1, Ggt-1, Gip, Girdin, Git, GLaz, GlcAT-S, GlcT, Gld, glec, glo, Glo1, Glyp, Glys, Gnf1, Gnpat, Gnptab, goe, gol, Gp150, Gp93, Gpat4,
Gpdh1, Gprk2, grh, grnd, grp, GstD11, GstE1, GstE10, GstE14, GstT3, GstZ2, gudu, Gug, gukh, GXIVsPLA2, Gyc76C, Gycalpha99B, Gycbeta100B, Hacd2, hang, HDAC1, hec, Hecw, heix, heph,
HERC2, Herc4, Herp, Hers, His-Psi:CR31614, His2Av, His3.3B, His4r, HisRS, Hmbs, HmgZ, Hml, Hmt-1, Hmt4-20, Hn, Hnf4, HnRNP-K, HP1D3csd, HP5, hpo, hppy, Hr39, Hr78, Hrb27C, Hs2st,
Hsc70-5, Hsdl2, Hsl, Hsp110, Hsp83, htk, htt, Hus1-like, Hyccin, hyd, Hydr1, I-2, ics, Idh3b, Idi, if, ifc, Ifrd1, IFT52, Ilp8, IM18, imd, inc, Indy, Ing3,
InR, Inx5, IP3K1, Ip6k, iPLA2-VIA, Irk3, IRSp53, Iru, jagn, jar, Jarid2, jb, jdp, Jhbp4, Jheh2, JIL-1, JMJD4, JMJD5, JMJD6, Jon65Ai, jp, Jra, jumu, jvl, Kank,
kappaTry, Kat60, kat80, kay, kcc, Kdm3, kdn, Keap1, kek1, Khc-73, kis, klar, Klp98A, Kmn2, koi, Kr-h1, Kr-h2, krimp, kug, kuk, Kul, kuz, Kyat, l(1)G0004, l(1)sc,
l(2)05714, l(2)gd1, l(2)gl, l(2)k09022, l(3)04053, l(3)73Ah, l(3)L1231, l(3)psg2, La, Lac, lace, LanB1, LanB2, lap, Lar, larp, Larp4B, Larp7, Lasp, lectin-22C, lectin-28C, lig, lilli, lin, Lipt2,
Lis-1, Lk6, Lkb1, lncRNA:CR32657, lncRNA:CR33963, lncRNA:CR42657, lncRNA:CR42862, lncRNA:CR43130, lncRNA:CR43644, lncRNA:CR43686, lncRNA:CR43718, lncRNA:CR43911, lncRNA:CR43958, lncRNA:CR44078, lncRNA:CR44103, lncRNA:CR44172, lncRNA:CR44209, lncRNA:CR44274, lncRNA:CR44284, lncRNA:CR44315, lncRNA:CR44392, lncRNA:CR44410, lncRNA:CR44415, lncRNA:CR44419, lncRNA:CR44458,
lncRNA:CR44499, lncRNA:CR44503, lncRNA:CR44528, lncRNA:CR44539, lncRNA:CR44628, lncRNA:CR44662, lncRNA:CR44679, lncRNA:CR44726, lncRNA:CR44759, lncRNA:CR44809, lncRNA:CR44831, lncRNA:CR44833, lncRNA:CR44862, lncRNA:CR44895, lncRNA:CR44921, lncRNA:CR44966, lncRNA:CR44974, lncRNA:CR44986, lncRNA:CR44994, lncRNA:CR45183, lncRNA:CR45215, lncRNA:CR45243, lncRNA:CR45277, lncRNA:CR45339, lncRNA:CR45463,
lncRNA:CR45583, lncRNA:CR45602, lncRNA:CR45632, lncRNA:CR45643, lncRNA:CR45684, lncRNA:CR45717, lncRNA:CR45803, lncRNA:CR45937, lncRNA:CR45939, lncRNA:CR45973, lncRNA:CR46006, lncRNA:CR46198, lncRNA:CR46258, lncRNA:Hsromega, lncRNA:iab8, lncRNA:roX1, lncRNA:yar, Lnk, Lnpk, lobo, lok, lolal, lov, Lpt, LRP1,
LTV1, lute, lva, LysRS, mab-21, maca, mad2, magu, mam, MAN1, Mapmodulin, Marf1, mars, Mat1, Mbs, Mccc1, Mcm2, Mcm7, MCU, Mdh2, mdu, mdy, MED10, MED16, MED19,
MED31, Mef2, mEFTs, mei-217, mei-218, melt, Meltrin, Membrin, Men-b, mew, Mfe2, mfr, mfrn, MFS3, Mgat2, Mhcl, mi, Mi-2, mib1, Mic26-27, mIF2, milt, mim, mip120, mir-303,
mir-317, mir-34, mir-4918, mir-4949, mir-4974, mir-4981, mir-9374, mir-9384, mir-966, mir-982, mir-iab-8, Miro, Mkp, Mks1, mld, mldr, Mmp1, Mms19, mms4, mnb, MnM, Mo25, Mob2, Mob4, Moca-cyp,
modSP, Mp, Mpcp2, Mppe, MrgBP, mrj, mRpL1, mRpL12, mRpL13, mRpL16, mRpL22, mRpL33, mRpL34, mRpL47, mRpL50, mRpL53, mRpS16, mRpS21, mRpS30, mRpS6, mrt, msk, msn, Msp300, msps,
Mst84Db, Mst85C, mt:CoI, mt:tRNA:Gln-TTG, mt:tRNA:Trp-TCA, MTA1-like, Mtap, mtd, MTF-1, mtgo, mthl10, mthl14, mthl9, MtnA, mTor, Mtpalpha, MTPAP, mts, mtSSB, Mur11Da, mus301, Muted, Mvd, Mvl, mxc,
Myd88, Myo31DF, mys, N, Naa40, nAChRalpha7, NaCP60E, Nadk1b, Nadk2, nahoda, nan, Nap1, NaPi-III, NaPi-T, NAT1, Naus, Naxe, Nazo, nclb, Ncoa6, ND-15, ND-B14.5A, ND-B14.5B, ND-B8, Ndc80,
NdufV3, neb, nebu, Nedd8, nej, Nelf-A, Nemp, nemy, Nepl16, Nepl4, Nepl8, Nf-YA, Nf-YB, Nf-YC, NFAT, Nhe3, NHP2, NijB, ninaG, NLaz, Nmda1, Nmnat, Nnf1a, nocte, nod,
nolo, nonA-l, Nop10, norpA, Nos, Nost, Np, Npc2b, Nprl3, Nrg, nrv2, nrv3, Nrx-IV, NSD, Nsf2, nsl1, Ntf-2, Ntf-2r, Nthl1, Ntmt, NTPase, Nuak, Nubp2, NUCB1, nudE,
nuf, Nuf2, numb, Nup153, Nup205, Nup44A, Nup93-1, Nurf-38, nwk, nxf4, Oat, Oatp30B, obe, Obp47b, Obp56b, Obp99b, ocm, Ocrl, Oda, OdsH, Ogdh, ogre, Oli, Opa1, Opbp,
opm, Or63a, Or67b, Or71a, Orai, Orc4, Orp8, Oseg2, Oseg5, osi, Osi8, osy, otk, otk2, ovo, OXA1L, p23, P5cr-2, pAbp, Paf-AHalpha, Paip2, Pal1, pall, pan, PAN2,
PAN3, papi, PAPLA1, par-6, pasi2, Pask, Pat1, Pax, Pc, Pcf11, PDCD-5, Pde11, pdgy, Pdhb, pdm2, pds5, PDZ-GEF, pelo, pes, Pex11c, Pfas, Pfdn4, Pgant1, Pgant4, Pgant6,
Pgant7, PGAP2, Pgi, Pgk, Pglym78, PGRP-LA, Phae2, Phb2, PheRS-m, PhKgamma, Phm, Pi3K21B, Pi3K68D, pico, Pif1, PIG-T, Pink1, Pino, pippin, pira, pita, Pits, pk, Pk34A, Pka-C1,
Pka-C3, Pka-R2, pkaap, Pldn, Pli, Plod, Plp, plum, Pms2, Pngl, PNPase, PNUTS, Pof, PolA1, PolE2, PolI, Polr1B, Polr1H, Polr2E, Polr2F, Polr2M, PolrMT, Pomp, Pop2, Pp2B-14D,
Pph13, ppk29, PpV, pr, prage, PRAS40, pre-mod(mdg4)-AA, pre-mod(mdg4)-AB, pre-mod(mdg4)-AD, pre-mod(mdg4)-AE, pre-mod(mdg4)-C, pre-mod(mdg4)-E, pre-mod(mdg4)-N, pre-mod(mdg4)-O, pre-mod(mdg4)-U, pre-mod(mdg4)-V, pre-mod(mdg4)-W, pre-mod(mdg4)-X, pre-mod(mdg4)-Y, Prestin, primo-1, Prip, Proc-R, prod, promL,
Prosalpha3, Prosalpha4, Prosap, Prosbeta1, Prosbeta3, Prosbeta5, Prp3, Prx2, Prx5, Psi, Ptip, Ptp10D, Ptth, puc, puml, Pur-alpha, Pura, put, Pvr, pyd, Pym, pyx, pzg, QIL1, r,
r-l, r2d2, Rab1, Rab2, Rab26, Rab32, Rab5, RabGGTa, RabX1, Rac1, Rack1, Raf, RAF2, Rala, RalGPS, RanGAP, Rap1, ras, Ras64B, Ras85D, raskol, RASSF8, raw, Rb97D, Rbf2,
Rbsn-5, Rca1, Rcc1, Rcd-1, Rchy1, rdgBbeta, Reck, Reg-2, regucalcin, Rel, Remo, rempA, Reph, Reps, retm, rg, rgr, Rhau, rho-6, rho-7, RhoGAP100F, RhoGAP19D, RhoGAP71E, RhoGAPp190, RhoGEF3,
RhoU, rictor, Rift, Rim2, Rlb1, Rlip, Rm62, RN-tre, Rnb, ro, robls54B, robo1, robo2, Roe1, Rok, Rop, roq, Rox8, RPA1, RpL10Ab, RpL13A, RpL17, RpL22, RpL23, RpL23A,
RpL26, RpL27A, RpL3, RpL30, RpL37A, RpL41, RpL7A, RpL8, RpLP2, Rpn10, RpS10a, RpS10b, RpS11, RpS14a, RpS15, RpS15Aa, RpS16, RpS17, RpS19a, RpS21, RpS23, RpS26, RpS28a, RpS29, RpS3,
RpS30, RpS4, RpS5a, RpS6, RpS7, RpS9, Rpt4, Rpt6, Rpt6R, Rrp42, Rrp5, Rsbp15, Rsph3, Rtf1, RtGEF, Rtnl1, rtv, Rubicon, sac, SAK, sals, Sam-S, Sans, Sap-r, Sar1,
Sara, Sas-4, sbm, SCaMC, Scamp, SCAR, scat, SCCRO3, SCCRO4, sced, Scgbeta, schlank, ScpX, scra, scramb1, scrib, Scsalpha2, ScsbetaA, Sdc, sdt, sea, Sec13, Sec23, Sec61alpha, Sec61gamma,
Secp43, Sema5c, sens-2, Septin1, Septin4, SERCA, Serinc, sesB, Set2, Setx, Sf3b6, sff, sfl, Sfmbt, Sfp26Ad, Sfxn1-3, Sfxn2, sgg, sgll, Sgs3, Sgt, Sgt1, SH3PX1, Shab, Shmt,
shot, Shrm, sick, side-II, sif, simj, Sin3A, Sirt2, Sirup, SKIP, SkpA, SkpB, sktl, sky, sli, Slob, slv, slx1, smash, SmD2, SmD3, smg, smid, smog, SMSr,
Smurf, Smyd4-4, Snap24, sncRNA:157, sncRNA:641, sncRNA:838, SNF4Agamma, snoRNA:229, snoRNA:M, snoRNA:Me18S-C1096, snoRNA:Me28S-A1322, snoRNA:Me28S-A2113, snoRNA:Me28S-A982a, snoRNA:Me28S-G2173, snoRNA:Me28S-G3081a, snoRNA:Me28S-G3253, snoRNA:Me28S-G3255a, snoRNA:Me28S-G980, snoRNA:Me28S-U2134a, snoRNA:Me28S-U2134b, snoRNA:Me28S-U3344a, snoRNA:Or-aca2, snoRNA:Or-aca4, snoRNA:Or-aca5, snoRNA:Psi18S-1275,
snoRNA:Psi18S-920, snoRNA:Psi28S-1175a, snoRNA:Psi28S-1232, snoRNA:Psi28S-2949, snoRNA:Psi28S-3327a, snoRNA:Psi28S-3342, Snp, sNPF, snRNA:U1:95Ca, snRNA:U6:96Ac, snRNP-U1-70K, snRNP-U1-C, sns, Snx27, Snx3, Socs16D, Socs36E, solo, Sos, sowah, Sox102F, SP1173, sp3, spas, Spase12,
spd-2, Spec2, spen, spg, spi, spir, spirit, Spn, Spn28Db, Spn43Aa, Spn55B, Spn77Bb, spoon, SppL, Spps, Spt, Spt-I, Spt6, Sptz, squ, sr, Src64B, SREBP, Srg3, Srp14,
Sry-delta, ssh, Ssl, Ssl1, SsRbeta, sta, Stacl, Start1, stas, Stat92E, stau, stc, stck, sti, stil, Stip1, stmA, Stt3B, sturkopf, stx, Su(dx), Su(fu), Su(P), Su(Tpl), su(w[a]),
Sumo, Sur-8, sut1, Svil, svr, swaPsi, Sxl, Syb, Syn2, Synj, Syt12, Syt4, Syx16, Syx17, Syx1A, T48, tacc, Taf1, Taf7, Tailor, Tak1, Taldo, Tango10, tant, Tao,
Tapdelta, Task6, tau, Tbc1d15-17, TBC1D5, Tbca, Tbcd, Tdg, Teh1, Ten-a, Tep3, tex, TfIIA-S, TfIIEalpha, TfIIEbeta, TfIIS, Tgi, THADA, Tim17b1, timeout, Tis11, tko, Tl, Tlk, Tm1,
Tmf, Tmhs, Tmtc1, Tnks, Tnpo, Tob, toc, Top1, Top2, Top3beta, tow, Tpi, Tpr2, Tpst, tral, TRAM, trbd, Treh, Trf2, Trf4-1, Trissin, Trm7-32, tRNA:Ala-CGC-1-2, tRNA:Ala-CGC-1-3, tRNA:Asn-GTT-1-7,
tRNA:Asp-GTC-1-7, tRNA:Leu-TAA-1-1, tRNA:Leu-TAG-1-2, tRNA:Lys-TTT-1-1, tRNA:Met-CAT-1-1, tRNA:Phe-GAA-1-4, tRNA:Phe-GAA-1-5, tRNA:Pro-AGG-1-3, tRNA:Pro-AGG-1-4, tRNA:Pro-CGG-2-2, tRNA:Pro-CGG-2-3, tRNA:Ser-TGA-1-1, tRNA:Ser-TGA-2-1, tRNA:Thr-AGT-1-2, tRNA:Thr-AGT-1-4, tRNA:Thr-AGT-2-1, tRNA:Tyr-GTA-1-4, tRNA:Tyr-GTA-1-5, tRNA:Val-CAC-1-1, Trp1, Trpm, trr, trv, trx, Trx2,
Try29F, Tsp26A, Tsp39D, Tsp42Ed, Tsp42Ee, Tsp42Ef, Tsp66E, Tsp96F, Ttd14, TTLL12, TTLL4B, tty, tun, tw, tweek, twit, tzn, U2af38, Uba1, Ubc6, UbcE2H, UbcE2M, ubl, Ubqn, Ubr3,
Uch-L5, Uev1A, Ufd1, Ufl1, Ugt316A1, Ugt36F1, Uhg1, Uhg4, Ulp1, unc, Unc-115a, unc-5, Unc-76, unk, Unr, upSET, UQCR-Q, uri, Use1, ush, usp, Usp1, Usp10, Usp16-45, Usp2,
Usp7, uzip, vari, vas, Vav, veil, velo, Vha100-2, Vha55, Vha68-1, Vha68-2, VhaAC39-2, VhaAC45, VhaM9.7-a, VhaPPA1-1, viaf, vls, Vm32E, Vps13D, Vps20, Vps35, Vps39, Vps45, Vps8, vsg,
Vsp37A, wac, wap, WASp, waw, wb, wcy, wda, wde, Wdr62, Wdr92, wds, wgn, whd, wit, wrd, wts, wuho, wus, x16, Xbp1, xit, Xport-A, Xport-B, Xrcc2,
yellow-c, yellow-h, yem, yki, YME1L, Yod1, Ype, yrt, Ythdf, ytr, zf30C, Zif, Zip89B, Zip99C, Ziz, Zmynd8, ZnT63C, ZnT86D, zpg, Zwilch
